Brain - Putamen (Basal Ganglia) Female 60-69
Homo sapiens, Enrichr library GTEx Tissues V8 2023

Set type: genes expressed above or below average in a tissue or tissue sample
Resource: https://gtexportal.org/home/

Up-regulated or higher (100):
ADORA2A, AMER2, ANKRD40, ANO3, ASPHD1, ATP1B2, BAALC, BCAN, CABLES1, CACNG4, CDH20, CERCAM, CERS1, CHAT, CNDP1, CORT, CSAG1, CTNND2, CTXN1, CYP46A1, DACT2, DRD2, ENHO, ETNPPL, FAM107A,
FAM181B, FGF1, FOXO4, GBX2, GNG7, GPC5, GPR143, GPR37L1, GPR6, GPR85, GPR88, GPRC5B, GRM3, HCN2, HDAC11, HEPACAM, HIPK2, HPCA, HRH3, HS3ST5, IFNA6, ITPKB, KCNH4, KCNJ10, KCTD17,
LPAR1, LRRC10B, LRTM2, MAP4K4, MAPK4, MEGF10, METRN, MLC1, MT3, MTURN, NKX6-2, NTSR2, OLIG1, OLIG2, OPALIN, PCP4, PDE1B, PHACTR3, PHLPP1, PIP4K2A, PLEKHB1, PPP1R1B, PRR18, PSD2, PTPN5,
QDPR, RAB11FIP4, RASD2, RGS20, RGS9, RLBP1, ROM1, SCN4B, SFXN5, SHTN1, SLC18A3, SLC1A2, SLC24A2, SLC25A18, SLC39A12, SLC6A12, SLCO1A2, SOX8, SPOCK3, STON2, SYNDIG1L, TMEM235, TRIL, TSC22D4, TTYH1
